Organism: Mus musculus
Source: miEAA, miRPathDB GO Cellular component mature

microRNAs (1):
- mmu-miR-210-3p

microRNA set: catenin-TCF7L2 complex
